# cell proliferation in forebrain

Organism: Danio rerio
Source: FishEnrichr library Phenotype GeneRIF Predicted zscore
Set type: genes predicted for the term from their co-expression with genes already linked to it

Genes (87):
- meox1 (mesenchyme homeobox 1)
- notch3 (notch receptor 3)
- col9a1b (collagen, type IX, alpha 1b)
- sdc2 (syndecan 2)
- alcamb (activated leukocyte cell adhesion molecule b)
- cyp26c1 (cytochrome P450 family 26 subfamily C member 1)
- mvp (major vault protein)
- entpd5a (ectonucleoside triphosphate diphosphohydrolase 5a)
- cav1 (caveolin 1)
- pitx3 (paired-like homeodomain 3)
- ackr3b (atypical chemokine receptor 3b)
- enpp1 (ectonucleotide pyrophosphatase/phosphodiesterase 1)
- fzd2 (frizzled class receptor 2)
- slc3a2a (solute carrier family 3 member 2a)
- amotl2a (angiomotin like 2a)
- zeb1b (zinc finger E-box binding homeobox 1b)
- fezf2 (FEZ family zinc finger 2)
- egfra (epidermal growth factor receptor a (erythroblastic leukemia viral (v-erb-b) oncogene homolog, avian))
- rpl22 (ribosomal protein L22)
- tp63 (tumor protein p63)
- wnt5b (wingless-type MMTV integration site family, member 5b)
- tfap2c (transcription factor AP-2 gamma (activating enhancer binding protein 2 gamma))
- dlx3b (distal-less homeobox 3b)
- creb3l2 (cAMP responsive element binding protein 3 like 2)
- tnfrsf1a (tumor necrosis factor receptor superfamily, member 1a)
- nrarpa (NOTCH regulated ankyrin repeat protein a)
- gna12a (G protein subunit alpha 12a)
- dusp6 (dual specificity phosphatase 6)
- tfap2a (transcription factor AP-2 alpha)
- ccdc80 (coiled-coil domain containing 80)
- nog1 (noggin 1)
- il6st (interleukin 6 cytokine family signal transduce)
- mgp (matrix Gla protein)
- fn1a (fibronectin 1a)
- net1 (neuroepithelial cell transforming 1)
- hes1 (hes family bHLH transcription factor 1)
- sulf1 (sulfatase 1)
- cdx4 (caudal type homeobox 4)
- lama5 (laminin subunit alpha 5)
- mafba (MAF bZIP transcription factor Ba)
- lamb1a (laminin subunit beta 1a)
- jdp2b (Jun dimerization protein 2b)
- pard6gb (par-6 family cell polarity regulator gamma b)
- rasl11b (RAS-like, family 11, member B)
- cxcl12b (C-X-C motif chemokine ligand 12b)
- plod1a (procollagen-lysine, 2-oxoglutarate 5-dioxygenase 1a)
- abcc6a (ATP binding cassette subfamily C member 6a)
- cd2ap (CD2 associated protein)
- serpinh1b (serpin peptidase inhibitor, clade H (heat shock protein 47), member 1b)
- jam3b (junctional adhesion molecule 3b)
- naca (nascent polypeptide associated complex subunit alpha)
- shhb (sonic hedgehog signaling molecule b)
- rpl36 (ribosomal protein L36)
- cnn2 (calponin 2)
- piezo1 (piezo type mechanosensitive ion channel component 1 (Er blood group))
- ihhb (Indian hedgehog signaling molecule b)
- gli2a (GLI family zinc finger 2a)
- ccn2a (cellular communication network factor 2a)
- entpd1 (ectonucleoside triphosphate diphosphohydrolase 1)
- ybx1 (Y box binding protein 1)
- pdgfrb (platelet-derived growth factor receptor, beta polypeptide)
- acvrl1 (activin A receptor like type 1)
- sec31a (SEC31 homolog A, COPII coat complex component)
- hoxb1a (homeobox B1a)
- mmp14b (matrix metallopeptidase 14b (membrane-inserted))
- her8a (hairy-related 8a)
- col18a1a (collagen type XVIII alpha 1 chain a)
- mdka (midkine a)
- myf5 (myogenic factor 5)
- mespbb (mesoderm posterior bb)
- nkx2.7 (NK2 transcription factor related 7)
- krt8 (keratin 8)
- smad1 (SMAD family member 1)
- gbx2 (gastrulation brain homeobox 2)
- six3b (SIX homeobox 3b)
- fgfr2 (fibroblast growth factor receptor 2)
- klf6a (KLF transcription factor 6a)
- frem1b (Fras1 related extracellular matrix 1b)
- ifi30a (IFI30 lysosomal thiol reductase a)
- egf (epidermal growth factor)
- wls (Wnt ligand secretion mediator)
- spry4 (sprouty homolog 4 (Drosophila))
- sparc (secreted protein, acidic, cysteine-rich (osteonectin))
- ewsr1a (EWS RNA binding protein 1a)
- foxc1b (forkhead box C1b)
- cdh2 (cadherin 2, type 1, N-cadherin (neuronal))
- fzd7a (frizzled class receptor 7a)
